Compound: anthranilic acid
Species: Homo sapiens
Database: DSigDB
Evidence: text mining of abstracts

Genes named with it (1):
- KYNU (kynureninase): PMID 22234533, 21612226, 24004893, 20690660, 23902960, 24200862
